# ARL14EPL

Organism: Homo sapiens
Source: miEAA, miRTarBase mature

microRNAs (3):
- hsa-miR-338-5p
- hsa-miR-590-3p
- hsa-miR-6882-5p
